Organism: Homo sapiens
Source: ChEA3, Enrichr query co-occurrence library
Content: the 300 genes that most often appear with the factor in gene lists submitted for enrichment analysis

Co-occurring genes (298):
EGR1, LRIG1, AURKB, POLR1B, DLEC1, BHLHE40, DTL, NCOA3, FZD9, AKAP12, PXDN, DUSP6, SERPINB8, PTP4A3, HOOK2, PCDHB16, VSIG2, KIF5C, HELLS, FOS, CCND2, FANCA, EFNA2, ECT2, DUSP12,
RRM2, MCM4, CCN2, PDPK1, KIT, SOX11, EXO1, CELSR1, DPYSL2, TET1, ZSCAN18, MKI67, XK, HOOK1, MCM7, BUB1, OSER1, CDCA7, CHEK2, MCM3, JUN, SEMA6A, MEST, SALL2, THBS1,
SLC2A3, CCND1, BIRC5, TINAGL1, SOX4, CENPF, CHD6, PIGU, CDC6, NASP, POPDC1, MYCN, TXNIP, CCN1, CACNA1A, CRMP1, PGF, LGALSL, LPAR1, CHEK1, MYC, SMIM29, CENPE, DDR2, POLR1G,
GJA1, PRIM1, BCL11A, OLFM1, UBE2C, CCNE2, CHAF1A, CDH2, ASPM, SGK1, GJD3, TRAF3, CXXC1, CKS2, SLC7A11, IRS2, SOCS2, ABCB1, POLR2D, BASP1, BTG2, SHISA2, CYP1B1, PLPPR3, GPM6B,
MCM6, SGK3, LHFPL3, SINHCAF, PLK1, ID3, FGFR1, MCM5, EFNB2, HMGB2, PSAT1, CDCA5, TOX, SLC25A15, CDC25A, KIF11, CXCR4, DNA2, LMNB1, MRTFA, PLK4, KLF4, CDC20, UHRF1, MYH10,
DPYSL3, CCNA2, UCHL1, PIMREG, HSPA2, VCAN, WDHD1, MELTF, SMC2, NETO2, DNMT3A, JUNB, ID2, COLEC11, CPA4, MAP1B, BCL2, ATF3, KNTC1, PKN1, MYB, DDIT4, TOP2A, GINS1, BLM,
CCNB1, ADAMTS1, IFIT2, NIBAN1, RAD54L, TTK, TRIP13, ENC1, MSH6, SLAIN1, FLNB, DCLK1, VASH2, CCNE1, SHCBP1, DHX15, CXCL10, CXCL12, FST, FEM1C, SLC16A1, FADS1, KIF20A, MYBL1, LRCH4,
PLK2, ADRB2, UNG, ZNF256, ELOVL6, PHGDH, ASNS, SGO1, GDF15, ADM, CBX2, SERPINE2, PEG10, NRP1, SKP2, CDKN1A, MCM10, AIF1L, NEDD4L, AURKA, GEM, CDCA7L, STMN1, FOXM1, BUB1B,
CA2, TRIM59, IGF2BP3, EZH2, EGR2, CDC7, VLDLR, FABP5P1, LOXL2, MAD2L1, NR3C2, KLF2, PITRM1, CCL2, KLF6, NR4A1, MELK, TNC, RRM1, BEX4, MAP2K6, IGFBP3, DLGAP5, EDNRB, CD200,
PHLDB2, IFIT3, IGFBP5, PROM1, GABRB3, NAP1L3, E2F7, ATAD5, INSL6, CPXM1, PRC1, ITM2A, ITM2C, EPHA4, TAGLN, RAB34, MYBL2, RIPOR2, RGS2, TPX2, ZBTB16, ALCAM, GADD45B, NUF2, SLC39A10,
SEPHS1, NNAT, GBP2, STIL, BCAT1, CDK1, MATN2, NREP, CDT1, SFRP2, MRPS12, SPARC, TCF7L2, STRBP, MTF2, NPTX2, ZFP82, WEE1, SFRP1, FBXO5, TK1, SLC7A8, SOAT2, TFRC, SLIT2,
CCNB2, BEX1, IGF2BP1, PBK, ZNF462, MGST1, EDIL3, DBN1, MSH2, HMGA1, KIF2C, ZNF667, PCDHGA5, E2F8, CITED2, B3GNT2, G2E3, ZFP36L1, F2R, CENPK, GCNT1, LFNG, SLC38A1

Transcription factor: ZIK1 (zinc finger protein interacting with K protein 1)
